Disease: renal hypoplasia
Species: Mus musculus
Database: Alliance of Genome Resources disease annotations
Description: A kidney disease that is characterized by abnormally small kidneys with normal morphology and reduced number of nephrons.
Identifier: DOID:0080204
Parent terms: is a kidney disease; is a Renal and Mullerian Duct Hypoplasia
Child terms with annotated genes: oligomeganephronia (1)
Evidence codes: IEA electronic annotation

Associated genes (1):
- Ret (ret proto-oncogene): implicated via orthology, IEA based on RET (Hsa)

Further genes annotated to more specific terms (1):
Bcl2
